Organism: Mus musculus
Source: Gene Ontology annotations
Aspect: molecular function
Evidence codes: IBA biological aspect of ancestor; IEA electronic annotation; ISO sequence orthology; ISS sequence or structural similarity

Genes annotated directly (10):
- Pop1: enables, ISO
- Pop4: enables, IEA; ISS; IBA; ISO
- Pop5: enables, IEA; ISS; IBA; ISO
- Pop7: enables, ISS; IEA; ISO
- Rpp14: enables, ISS; IBA; IEA; ISO
- Rpp21: enables, IEA; ISO
- Rpp25: enables, ISS; IEA; ISO
- Rpp30: enables, IEA; ISO
- Rpp38: enables, ISS; IBA; ISO
- Rpp40: enables, ISS; IEA; ISO

GO term: ribonuclease P RNA binding
Binding to RNA subunit of ribonuclease P.
Identifier: GO:0033204
Synonyms: RNase P RNA binding
Parent terms: is a RNA binding
